PRPF19
Homo sapiens, Enrichr library BioPlex 2017

Set type: proteins that physically interact with the named protein or belong to its complex
Resource: http://bioplex.hms.harvard.edu/

Genes (37):
SLMAP, CWF19L2, CCDC12, SNW1, BUD31, STRN, GCC1, CTNNBL1, GCFC2, ESS2, SENP6, TP53BP2, GPATCH1, CDC5L, AQR, DHX35, ISY1, TFIP11, YJU2, RBM22, CRNKL1, CCDC18, PPIE, ZDBF2, XAB2,
SYF2, CWF19L1, USB1, SNRNP200, BCAS2, ZNF830, NDEL1, WDR83, FAM167A, PLRG1, CDC40, KNSTRN
